Set: regulation of cell cycle (GO:0051726)
Species: Caenorhabditis elegans
Database: WormEnrichr library Coexpression Predicted GO Biological Process 2018
Set type: genes predicted for the term from their co-expression with genes already linked to it

Genes (41):
- cdl-1 (Histone RNA hairpin-binding protein)
- wapl-1 (WAPL domain-containing protein;Wings apart-like protein homolog 1)
- tsp-12 (Tetraspanin-12)
- mes-4 (Histone-lysine N-methyltransferase mes-4)
- mcm-7 (DNA replication licensing factor MCM7)
- tbp-1 (TATA-box-binding protein)
- cec-3 (Chromo domain-containing protein cec-3)
- zen-4 (Kinesin-like protein)
- efl-1 (E2F/DP family winged-helix DNA-binding domain-containing protein)
- let-49 (Mediator of RNA polymerase II transcription subunit 7)
- bath-42 (BTB and MATH domain-containing protein 42)
- asd-1 (RRM domain-containing protein)
- pcn-1 (Proliferating cell nuclear antigen)
- hel-1 (Spliceosome RNA helicase DDX39B homolog)
- pap-1 (Poly(A) polymerase)
- npp-18 (Nucleoporin SEH1)
- act-2 (Actin-2)
- cdk-1 (Cyclin-dependent kinase 1)
- cyb-1 (G2/mitotic-specific cyclin-B1)
- ran-1 (GTP-binding nuclear protein ran-1)
- pen-2 (Gamma-secretase subunit pen-2)
- pig-1 (Maternal embryonic leucine zipper kinase)
- dscc-1 (Sister chromatid cohesion protein DCC1)
- fbxl-2 (F-box domain-containing protein)
- lin-53 (putative histone-binding protein lin-53)
- lag-1 (Suppressor of hairless protein homolog)
- rfc-3 (Replication factor C subunit 3)
- mei-1 (Meiotic spindle formation protein mei-1)
- mys-1 (Histone acetyltransferase Tip60 homolog)
- lin-54 (CRC domain-containing protein;Protein lin-54)
- dvc-1 (DNA-dependent metalloprotease dvc-1)
- mig-5 (Segment polarity protein dishevelled homolog mig-5)
- dpff-1 (Zinc finger protein dpff-1)
- hst-6 (Heparan-sulfate 6-O-sulfotransferase)
- mrg-1 (Mortality factor related protein 1)
- nasp-2 (Tetratricopeptide SHNi-TPR domain-containing protein)
- ergo-1 (Piwi domain-containing protein;Piwi-like protein ergo-1)
- tba-1 (Tubulin alpha chain)
- cpsf-4 (Cleavage and polyadenylation specificity factor subunit 4)
- wdr-5.1 (WD repeat-containing protein wdr-5.1)
- fzy-1 (WD repeat-containing protein fzy-1)
